Organism: Homo sapiens
Source: Harmonizome dataset DGIdb Drug Targets 2026
Set type: drug
Association: protein-drug associations by data aggregation and curation
Measurement: association by data aggregation

Genes (10):
FGR HCK FRK FYN BLK LYN SRC LCK ABL1 YES1

Gene list: ECF506
Link: https://dgidb.org/results?searchType=drug&searchTerms=ECF506
